GO term: photoreceptor cell cilium
Species: Mus musculus
Database: Gene Ontology annotations
Description: A specialised 9+0 non-motile cilium found in photoreceptor cells. A ciliary transition zone called 'photoreceptor connecting cilium' links the photoreceptor outer segment to the inner segment.
Identifier: GO:0097733
Synonyms: photoreceptor cilium
Parent terms: is a neuron projection; is a 9+0 non-motile cilium
Child terms with annotated genes: photoreceptor outer segment (105); photoreceptor connecting cilium (48)
Aspect: cellular component
Evidence codes: IBA biological aspect of ancestor; IDA direct assay; IEA electronic annotation; ISO sequence orthology

Genes annotated directly (9):
- Atp1a4 (ATPase, Na+/K+ transporting, alpha 4 polypeptide): located in, IEA; ISO
- Cfap410 (cilia and flagella associated protein 410): located in, IDA PMID:29899041; IEA
- Fam161a (family with sequence similarity 161, member A): located in, IDA PMID:22791751
- Ift52 (intraflagellar transport 52): located in, IDA PMID:29899041
- Myo7a (myosin VIIA): located in, IEA
- Pex6 (peroxisomal biogenesis factor 6): located in, IDA PMID:26593283; IEA; ISO
- Rp1 (retinitis pigmentosa 1 (human)): located in, IDA PMID:29899041
- Sdccag8 (serologically defined colon cancer antigen 8): located in, IDA PMID:29899041
- Ush1g (USH1 protein network component sans): is active in, IBA | located in, IEA; ISO

Further genes annotated to more specific terms (125):
- Abca4 (ATP-binding cassette, sub-family A member 4)
- Adgrv1 (adhesion G protein-coupled receptor V1)
- Ahi1 (Abelson helper integration site 1)
- Alpk1 (alpha-kinase 1)
- Ank3 (ankyrin 3, epithelial)
- Arl3 (ADP-ribosylation factor-like 3)
- Arr3 (arrestin 3, retinal)
- Bbs4 (Bardet-Biedl syndrome 4)
- Bbs7 (Bardet-Biedl syndrome 7)
- Bsg (basigin)
- Cacna1f (calcium channel, voltage-dependent, alpha 1F subunit)
- Ccdc66 (coiled-coil domain containing 66)
- Cdhr1 (cadherin-related family member 1)
- Cep250 (centrosomal protein 250)
- Cep290 (centrosomal protein 290)
- Cerkl (ceramide kinase-like)
- Cetn1 (centrin 1)
- Cetn2 (centrin 2)
- Cetn3 (centrin 3)
- Cib2 (calcium and integrin binding family member 2)
- Cnga1 (cyclic nucleotide gated channel alpha 1)
- Cnga3 (cyclic nucleotide gated channel alpha 3)
- Cngb1 (cyclic nucleotide gated channel beta 1)
- Cngb3 (cyclic nucleotide gated channel beta 3)
- Crb1 (crumbs family member 1, photoreceptor morphogenesis associated)
- D630045J12Rik (RIKEN cDNA D630045J12 gene)
- Gnat1 (G protein subunit alpha transducin 1)
- Gnat2 (G protein subunit alpha transducin 2)
- Gnat3 (G protein subunit alpha transducin 3)
- Gnb1 (guanine nucleotide binding protein (G protein), beta 1)
- Gnb3 (guanine nucleotide binding protein (G protein), beta 3)
- Gnb5 (guanine nucleotide binding protein (G protein), beta 5)
- Gngt1 (guanine nucleotide binding protein (G protein), gamma transducing activity polypeptide 1)
- Gngt2 (guanine nucleotide binding protein (G protein), gamma transducing activity polypeptide 2)
- Grk1 (G protein-coupled receptor kinase 1)
- Guca1a (guanylate cyclase activator 1a (retina))
- Guca1b (guanylate cyclase activator 1B)
- Gucy2e (guanylate cyclase 2e)
- Gucy2f (guanylate cyclase 2f)
- Hnf1a (HNF1 homeobox A)
- Ift122 (intraflagellar transport 122)
- Ift140 (intraflagellar transport 140)
- Ift20 (intraflagellar transport 20)
- Ift57 (intraflagellar transport 57)
- Ift88 (intraflagellar transport 88)
- Impg1 (interphotoreceptor matrix proteoglycan 1)
- Inha (inhibin alpha)
- Iqcb1 (IQ calmodulin-binding motif containing 1)
- Kif17 (kinesin family member 17)
- Kif3a (kinesin family member 3A)
- Kifap3 (kinesin-associated protein 3)
- Lca5 (Leber congenital amaurosis 5 (human))
- Lyar (Ly1 antibody reactive clone)
- Magi2 (membrane associated guanylate kinase, WW and PDZ domain containing 2)
- Mak (male germ cell-associated kinase)
- Map1a (microtubule-associated protein 1 A)
- Map1b (microtubule-associated protein 1B)
- Mertk (MER proto-oncogene tyrosine kinase)
- Myo3b (myosin IIIB)
- Myo5a (myosin VA)
- Myrip (myosin VIIA and Rab interacting protein)
- Nphp1 (nephronophthisis 1 (juvenile) homolog (human))
- Nphp4 (nephronophthisis 4 (juvenile) homolog (human))
- Nup42 (nucleoporin 42)
- Nxnl1 (nucleoredoxin-like 1)
- Ocrl (OCRL, inositol polyphosphate-5-phosphatase)
- Opn1mw (opsin 1 (cone pigments), medium-wave-sensitive (color blindness, deutan))
- Opn1sw (opsin 1 (cone pigments), short-wave-sensitive (color blindness, tritan))
- Opn3 (opsin 3)
- Opn5 (opsin 5)
- Pcare (photoreceptor cilium actin regulator)
- Pcdh15 (protocadherin 15)
- Pcdhb16 (protocadherin beta 16)
- Pcdhb22 (protocadherin beta 22)
- Pdc (phosducin)
- Pde6a (phosphodiesterase 6A, cGMP-specific, rod, alpha)
- Pde6b (phosphodiesterase 6B, cGMP, rod receptor, beta polypeptide)
- Pde6c (phosphodiesterase 6C, cGMP specific, cone, alpha prime)
- Pde6d (phosphodiesterase 6D, cGMP-specific, rod, delta)
- Pde6g (phosphodiesterase 6G, cGMP-specific, rod, gamma)
- Pde6h (phosphodiesterase 6H, cGMP-specific, cone, gamma)
- Phlpp2 (PH domain and leucine rich repeat protein phosphatase 2)
- Pip4k2a (phosphatidylinositol-5-phosphate 4-kinase, type II, alpha)
- Plekhb1 (pleckstrin homology domain containing B1)
- Prcd (photoreceptor disc component)
- Prkca (protein kinase C, alpha)
- Prom1 (prominin 1)
- Prph (peripherin)
- Prph2 (peripherin 2)
- Ptgs1 (prostaglandin-endoperoxide synthase 1)
- Ptprk (protein tyrosine phosphatase receptor type K)
- Rab27a (RAB27A, member RAS oncogene family)
- Rab37 (RAB37, member RAS oncogene family)
- Rapgef4 (Rap guanine nucleotide exchange factor (GEF) 4)
- Rcvrn (recoverin)
- Rd3 (retinal degeneration 3)
- Rgs9 (regulator of G-protein signaling 9)
- Rgs9bp (regulator of G-protein signalling 9 binding protein)
- Rho (rhodopsin)
- Rom1 (rod outer segment membrane protein 1)
- Rp1l1 (retinitis pigmentosa 1 homolog like 1)
- Rpgr (retinitis pigmentosa GTPase regulator)
- Rpgrip1 (retinitis pigmentosa GTPase regulator interacting protein 1)
- Rpgrip1l (Rpgrip1-like)
- Sag (S-antigen, retina and pineal gland (arrestin))
- Saxo6 (stabilizer of axonemal microtubules 6)
- Septin2 (septin 2)
- Shank2 (SH3 and multiple ankyrin repeat domains 2)
- Slc24a1 (solute carrier family 24 (sodium/potassium/calcium exchanger), member 1)
- Slc24a2 (solute carrier family 24 (sodium/potassium/calcium exchanger), member 2)
- Slc24a4 (solute carrier family 24 (sodium/potassium/calcium exchanger), member 4)
- Spata7 (spermatogenesis associated 7)
- Sptbn5 (spectrin beta, non-erythrocytic 5)
- Stx3 (syntaxin 3)
- Tbcc (tubulin-specific chaperone C)
- Tmem237 (transmembrane protein 237)
- Topors (topoisomerase I binding, arginine/serine-rich)
- Tsga10ip (testis specific 10 interacting protein)
- Ttc8 (tetratricopeptide repeat domain 8)
- Tulp1 (TUB like protein 1)
- Ush1c (USH1 protein network component harmonin)
- Ush2a (usherin)
- Vcan (versican)
- Wdr19 (WD repeat domain 19)
- Whrn (whirlin)
